Organism: Homo sapiens
Source: Enrichr library Orphanet Augmented 2021
Set type: genes associated with a disease
Resource: http://www.orphadata.org/

Genes (100):
PTPRM DPYSL3 CAVIN1 SPARC PAMR1 GJA1 SSC5D DDR2 LOX ARMCX2 PCDHGA12 WNT5A BGN POSTN PCDH18 LTBP2 COL4A2 TMEM47 COL6A2 LHFPL6 EFEMP2 FLNC SNAI2 COL5A1 TNC
COL4A1 HTRA1 RBMS3 LAMA2 MRGPRF SH3PXD2A FBXL7 CCN4 SRPX COL16A1 CCN2 OLFML3 EDNRA HSPG2 SYDE1 PDGFRB BNC2 LOXL2 KIRREL1 FAP MMP14 PDGFRA CCDC80 C1R THY1
PCDHGB4 ARSI PCDHGB7 MEDAG CLMP C1QTNF5 SULF1 COL6A1 APCDD1L BNC1 ADAMTSL1 C1S NID2 ADAM12 COL3A1 MFGE8 NID1 FSTL1 THBS2 NAV2 NAV1 CRMP1 LAYN COL5A2 CAVIN3
COL1A1 NRP2 PKD2 FRMD6 PRRX1 SFRP1 HEG1 COL1A2 CALD1 CDH11 EVC2 SRPX2 PAPPA MMP2 FN1 FAT4 FBN1 EVC ADAMTS12 MXRA5 DKK3 HMCN1 ANGPTL2 LUM PDLIM4

Set: Acrofacial dysostosis, Weyers type ORPHA:952
